Organism: Homo sapiens
Source: GenCC gene-disease validity submissions

Genes (1):
- CRYBB1 (crystallin beta B1): moderate (semidominant, Ambry Genetics); strong (autosomal dominant, Labcorp Genetics (formerly Invitae)) PMID:12360425 PMID:16110300; strong (autosomal recessive, Labcorp Genetics (formerly Invitae)) PMID:17460281 PMID:19461930; definitive (autosomal dominant, G2P) PMID:12360425 PMID:16110300; 1 more

Disease: cataract 17 multiple types
Identifier: MONDO:0012688
